# ZBTB37 (zinc finger and BTB domain containing 37)

Organism: Homo sapiens
Source: ChEA3 tissue library, circulatory
Content: genes co-expressed with the factor in samples of this tissue

Co-expressed genes (300):
TIGD1, UBN2, PHC3, MBD5, HELB, POLR1HASP, N4BP2L2, PFN1P2, SHPRH, LHFPL5, RP11-22B10.3, EYS, ZNF280D, DDHD1, RP11-1023L17.1, ERVW-1, SMAD2, TTC34, CCDC125, AL023806.1, POU5F2, RP11-646I6.3, KLF8, ZNF233, CLN5,
BAZ2B, FGF13, SPATA6L, ZNF37BP, RPAP2, ZNF37A, BMS1P1, ZBTB44, RP11-124L9.2, NXNL2, CYB5R4, AKR1B15, ARID1B, IGFL4, STK33, ANKRD36BP2, GOLGA2P5, TRAPPC3L, EPPIN, ZNF670-ZNF695, MKLN1, UNC80, CCDC171, ZNF546, NOPCHAP1,
RP11-33B1.1, RP11-308D16.2, AGO3, B4GALNT2, LNPEP, INO80D, CAPS2, TPH2, ZNF445, AP3B2, CCDC30, ASPA, RP11-386I23.1, CTD-2554C21.2, DMTF1, SERPINA10, KMT2C, NUDT16L2P, UTS2B, ZNF264, MAGI2, BRWD1, DELEC1, PGBD2, PCDHA4,
FNTA, SMG1, CTD-2311M21.2, RP11-231N9.1, BLOC1S6, OLA1P3, ZNF439, ATXN3, ZC3H11D, TMEM45A, PTEN, MAK, CFAP69, PUS7L, ASB4, KLRD1, ZDHHC15, VNN3P, FAM241A, ZNF562, MTRFR, EFHC1, TEX9, PTAR1, KIAA2012,
GALR1, GPATCH2L, ZNF780A, SHOC1, KCNV1, KANSL1L, CC2D2B, EFCAB13, ZBTB25, PARP15, TEX35, RP11-124L9.1, ATAD2B, SCART1, AC008072.1, TMC2, ACSM2A, KIAA0825, DLEU1, GLB1L3, NEDD4, ZNF506, LINC02898, MYO9A, FAM47E,
GPR155, CCDC122, ZNF471, C4BPB, WDPCP, RP11-455G16.1, ZEB2, RP11-226E21.4, SOX5, ZNF529, VPS13C, PDSS1P1, NAIP, ATP10B, RP11-504P24.3, KPNA5, NKTR, RP11-203I2.2, GADL1, RP11-484L7.2, GOLGA2P11, S100PBP, GPR18, RP11-453N18.1, RP11-9J18.1,
MIPOL1, ZFP14, DYNAP, SSBP2, MON2, INTS6, DGKH, INTU, ZNF440, ACSM2B, ANKRD20A8P, ZNF154, EFCAB6, ANKLE1, ZSCAN30, SLC35A3, FBXL4, USF3, CYP46A1, FTO, RP11-153M7.3, CDKL5, SPEF2, NPAP1, CYSLTR1,
ORC4, CFLAR, ODF2L, HTN1, LRRC37BP1, ZNF780B, STK3, CHP2, TBL1XR1, CPLANE1, AC024560.3, DPY19L2P2, ZNF347, CYB5R5, ZNF235, ANKRD20A19P, SHISA9, LECT2, AC073333.1, TAS2R30, KCNJ13, CARINH, TCEANC2, NOTCH2NLA, MTO1,
TAS2R64P, SNRPGP18, SFT2D2, VPS13B, CD302, APOL4, TAC4, DICER1, ADH4, SMG1P1, SYNE2, SPATA6, XRCC2, STARD9, ZNF44, RP11-749H20.3, CFL1P1, ZNF480, SCAI, ZBTB20, ATP9B, PHIP, RCOR3, LRCH3, KRABD5,
ARL17B, RBM12B, WTIP, ARHGEF6, AP002962.1, MPV17L, TMEM229B, PDE6A, ALG10B, ZNF621, SZT2, MUC20, CCDC7, KCNB1, PRDM5, ABO, RUFY3, OPRM1, FRK, SHC4, ANKEF1, RDH16, PTBP2, CALB1, FAM151B,
CLEC4E, B3GAT1, ZDHHC17, ZNF638, LRRC37A3, JAK2, PCCA, USP34, ANKRD10, HLA-L, GOLGA8N, BCLAF3, ACSBG1, ZNF224, KIAA1328, WFDC1, WHAMMP3, ARID2, WASH5P, LYST, ZNF788P, NF1, GATAD1, CCDC148, KANSL1,
HLA-DQA1, AL354822.1, POU2F1, SNX13, SRD5A1, ZNF431, ZNF891, ATM, ALG13, PTGR2, KYNU, FCRL5, CATSPER2, L2HGDH, ZNF441, GRK3, ZNF207, POTEC, ZNF814, ASB3, LPP, POC1B, CREBZF, SCAF11, CRLF3
